Organism: Mus musculus (genes given as human orthologs)
Source: Harmonizome dataset MPO Gene-Phenotype Associations
Set type: phenotype
Association: gene-phenotype associations from phenotyping studies of knockout mice
Measurement: association by various assays depending on phenotype

Genes (4):
SRY, SGPL1, CSF1, MCM8

Gene set: decreased secondary ovarian follicle number
fewer than normal numbers of the ovarian follicle in which the primary oocyte attains its full size and is surrounded by an extracellular glycoprotein layer (zona pellucida) that separates it from a peripheral layer of follicular cells permeated by one or more fluid-filled antra; the primary oocyte occupies the cumulus oophorus while the theca of the follicle develops into internal and external layers (Mammalian Phenotype Ontology, MP_0011129)
Link: http://www.informatics.jax.org/searches/Phat.cgi?id=MP:0011129
